protein-succinyllysine desuccinylase activity
Pseudomonas aeruginosa PAO1, Gene Ontology annotations

Catalysis of the reaction: N(6)-succinyl-L-lysyl-[protein] + NAD+ + H2O = 2''-O-succinyl-ADP-D-ribose + nicotinamide + L-lysyl-[protein].

Identifier: GO:0036055
Synonyms: peptidyl-succinyllysine desuccinylase activity
Parent terms: is a NAD-dependent protein lysine deacylase activity
Aspect: molecular function
Evidence codes: IEA electronic annotation

Genes annotated directly (1):
- PA1125 (NAD-dependent protein deacylase): enables, IEA
